ulnar bowing
Homo sapiens, Harmonizome dataset HPO Gene-Disease Associations

Bending of the diaphysis (shaft) of the ulna. (Human Phenotype Ontology, HP_0003031)

Link: http://compbio.charite.de/hpoweb/showterm?id=HP:0003031
Set type: phenotype
Association: gene-phenotype associations by mapping disease genes to disease phenotypes
Measurement: association by data aggregation

Genes (10):
- PCNT (pericentrin)
- HOXA11 (homeobox A11)
- RECQL4 (RecQ like helicase 4)
- SCARF2 (scavenger receptor class F member 2)
- FGFR2 (fibroblast growth factor receptor 2)
- FLNA (filamin A)
- POR (cytochrome p450 oxidoreductase)
- MMP13 (matrix metallopeptidase 13)
- COL11A1 (collagen type XI alpha 1 chain)
- CHST3 (carbohydrate sulfotransferase 3)
